Organism: Bradyrhizobium diazoefficiens USDA 110
Source: iModulonDB, dataset modulome
Method: independent component analysis of an RNA expression compendium
Expression variance explained: 0.95%

Member genes:
- bsl7703
- blr5171
- bll7668
- blr4630
- bsl2713

iModulon: Unchar-15 iModulon
Regulator: Unchar
Function: Unknown
Category: Uncharacterized
